GO term: nicotinamide-nucleotide adenylyltransferase activity
Species: Homo sapiens
Database: Gene Ontology annotations
Description: Catalysis of the reaction: beta-nicotinamide D-ribonucleotide + ATP + H+ = diphosphate + NAD+.
Identifier: GO:0000309
Synonyms: ATP:nicotinamide-nucleotide adenylyltransferase activity
Parent terms: is a adenylyltransferase activity
Aspect: molecular function
Evidence codes: EXP inferred from experiment; IBA biological aspect of ancestor; IDA direct assay; IEA electronic annotation

Genes annotated directly (3):
- NMNAT2 (nicotinamide nucleotide adenylyltransferase 2): enables, IDA PMID:16118205; EXP PMID:17402747; IEA; IBA
- NMNAT3 (nicotinamide nucleotide adenylyltransferase 3): enables, IDA PMID:16118205; EXP PMID:17402747; IDA PMID:26616331; IEA; 1 more
- NMNAT1 (nicotinamide nucleotide adenylyltransferase 1): enables, IDA PMID:11027696; IDA PMID:16118205; EXP PMID:17402747; IEA; 1 more
